# muscle hypertrophy

Organism: Homo sapiens
Source: Harmonizome dataset GO Biological Process Annotations 2025
Set type: biological process
Association: gene-biological process associations from curated gene annotations
Measurement: association by literature curation

The muscle system process that results in enlargement or overgrowth of all or part of a muscle organ due to an increase in the size of its muscle cells. Physiological hypertrophy is a normal process during development (it stops in cardiac muscle after adolescence) and can also be brought on in response to demand. In athletes cardiac and skeletal muscles undergo hypertrophy stimulated by increasing muscle activity on exercise. Smooth muscle cells in the uterus undergo hypertrophy during pregnancy. (Gene Ontology, GO_0014896)

Genes (2):
CYBA, IGF1

Link: http://amigo.geneontology.org/amigo/term/GO:0014896
